Organism: Homo sapiens
Source: Harmonizome dataset GO Biological Process Annotations 2025
Set type: biological process
Association: gene-biological process associations from curated gene annotations
Measurement: association by literature curation

Genes (83):
ABL1, ABL2, AP2S1, ARFGAP1, ATP9A, BET1L, CD177, CD22, CDH13, CPLANE2, CPLX1, CPLX2, DENND10, DNAJC13, DNAJC5, DYNC1LI1, FES, GAS1, HAP1, HIP1, HIP1R, INPP5F, LGI3, LRRK2, LYSET,
MAP2K1, MAP2K2, MAPK1, MAPK3, MBTPS1, NRP1, NSF, OPHN1, PACSIN1, PACSIN2, PACSIN3, PICALM, PLA2G3, PLD2, PLLP, PRKCSH, PTPN1, RAB11A, RAB11FIP3, RAB21, RAB25, RAB26, RAB33B, RAB37, RAB3B,
RAB43, RAB4A, RAB4B, RALA, RIMS2, RINT1, RIT2, RNF103-CHMP3, RNF139, RUFY1, RUFY2, SCFD1, SEPTIN1, SEPTIN4, SEPTIN5, SLC30A8, SNX12, SNX17, SPHK1, SRC, STON1, STON2, STX4, STXBP5, SYT1,
TPCN2, TSC2, USP6, USP7, VAMP2, WDR44, YIPF5, ZFYVE16

Gene list: regulation of vesicle-mediated transport
Any process that modulates the rate, frequency, or extent of vesicle-mediated transport, the directed movement of substances, either within a vesicle or in the vesicle membrane, into, out of or within a cell. (Gene Ontology, GO_0060627)
Link: http://amigo.geneontology.org/amigo/term/GO:0060627
